Organism: Bos taurus
Source: Gene Ontology annotations
Aspect: biological process
Evidence codes: IBA biological aspect of ancestor

Genes annotated directly: involved in, IBA (5):
SNAP25, SNAP29, SNAP47, STX19, STX1B

GO term: synaptic vesicle fusion to presynaptic active zone membrane
Fusion of the membrane of a synaptic vesicle with the presynaptic active zone membrane, thereby releasing its cargo neurotransmitters into the synaptic cleft.
Identifier: GO:0031629
Synonyms: synaptic vesicle fusion to pre-synaptic membrane; synaptic vesicle fusion to presynaptic membrane
Parent terms: is a synaptic vesicle membrane organization; is a vesicle fusion to plasma membrane; part of synaptic vesicle exocytosis
